Proximal straight tubular cell, Kidney
Homo sapiens, CellMarker 2.0

Papers: Single-cell analysis reveals immune landscape in kidneys of patients with chronic transplant rejection. Theranostics 2020 (PMID 32754283) | How Many Cell Types Are in the Kidney and What Do They Do. Annual review of physiology 2021 (PMID 34843404)
Tissue: Kidney
Condition: normal

Marker genes (8):
- SLC13A3 (solute carrier family 13 member 3): review (PMID 34843404)
- SLC27A2 (solute carrier family 27 member 2): review (PMID 34843404)
- ATP11A (ATPase phospholipid transporting 11A): review (PMID 34843404)
- SLC22A7 (solute carrier family 22 member 7): experiment (PMID 32754283)
- SLC7A13 (solute carrier family 7 member 13): review (PMID 34843404)
- SLC16A9 (solute carrier family 16 member 9): review (PMID 34843404)
- SLC22A6 (solute carrier family 22 member 6): review (PMID 34843404)
- SLC1A1 (solute carrier family 1 member 1): review (PMID 34843404)
